Organism: Homo sapiens
Source: MSigDB 2026.2.Hs, GO biological process

Members (1152):
A1BG, AANAT, ABCA1, ABCA12, ABCB4, ABCC1, ABCC8, ABL1, ABL2, ACE, ACOD1, ACTB, ACTG2, ACTN2, ADAM15, ADAM9, ADAMTS13, ADCY1, ADCY10, ADCY2, ADCY3, ADCY4, ADCY5, ADCY6, ADCY7,
ADCY8, ADCY9, ADH4, ADH5, ADIPOQ, ADIPOR1, ADPRS, ADRA2A, ADRB2, AFG3L2, AGAP3, AGER, AGRN, AGT, AGTR1, AGTR2, AGTRAP, AHCYL1, AHR, AHSG, AIFM1, AKAP6, AKAP7, AKAP8, AKAP9,
AKR1A1, AKR1B10, AKR1C1, AKR1C2, AKR1C3, AKR1C4, AKT1, AKT2, AKT3, ALAS1, ALDH1A1, ALDH1A2, ALDH2, ALDH3A1, ALDOA, AMBP, AMIGO1, ANKK1, ANKRD1, ANKRD13C, ANKZF1, AP3S1, APC, APLP1, APOA4,
APP, APPL1, APPL2, AQP1, AQP8, AQP9, AR, ARHGEF2, ARID5A, ARRB1, ARRB2, ASS1, ATM, ATOX1, ATP1A3, ATP2B1, ATP2B4, ATP5F1A, ATP5PO, ATP7A, AVPR1A, AXIN2, AXL, B2M, BACE1,
BAIAP2, BAIAP3, BCAR1, BCAR3, BCL10, BCL11A, BECN1, BGLAP, BLM, BLVRB, BMP6, BMP7, BNIP3, BPI, BRCA1, BRINP1, BRINP2, BRINP3, BRSK2, BTG2, BTK, C1QTNF12, C2CD2L, C2CD5, CA2,
CA3, CACNA1A, CACNA2D1, CACNA2D3, CACNB1, CACNG4, CACTIN, CALCRL, CAMK2A, CAMKK2, CAMP, CAPN10, CAPN2, CARD16, CARD17P, CARD8, CARTPT, CASP1, CASP4, CASP7, CASP9, CASR, CASTOR1, CASTOR2, CASTOR3P,
CAT, CAV1, CAV2, CAV3, CBS, CBX8, CCDC62, CCL19, CCL2, CCL21, CCL27, CCL28, CCL7, CCNA2, CCNB1, CCR5, CCR7, CCS, CD14, CD180, CD200, CD36, CD4, CD55, CD6,
CD68, CDC6, CDC73, CDH1, CDK1, CDK16, CDK19, CDK2, CDK5, CDK5R1, CDON, CEACAM1, CEBPB, CEBPE, CERS1, CES1, CFL1, CFLAR, CFTR, CGA, CHMP5, CHRM1, CHRM2, CHRM3, CHRM4,
CHRM5, CHRNA1, CHRNA10, CHRNA2, CHRNA3, CHRNA4, CHRNA5, CHRNA6, CHRNA7, CHRNA9, CHRNB1, CHRNB2, CHRNB3, CHRNB4, CHRND, CHRNE, CHRNG, CIB2, CLDN1, CLEC7A, CLTRN, CMA1, COL1A1, COLEC12, CPEB1,
CPEB2, CPS1, CPT1A, CREB1, CRHBP, CRHR1, CRHR2, CRK, CRTC1, CRTC2, CRTC3, CRYGD, CSF2, CSF2RA, CSF3, CSH1, CSH2, CSHL1, CSK, CTNNA1, CTNNB1, CTR9, CTSD, CTSG, CUL3,
CUL7, CX3CL1, CX3CR1, CXCL10, CXCL13, CXCL5, CXCL6, CXCL8, CXCL9, CYBA, CYBB, CYGB, CYP11A1, CYP11B1, CYP11B2, CYP1B1, CYP24A1, CYP26B1, CYP27B1, CYP7A1, DAB2IP, DAG1, DAPK1, DDR2, DDX11,
DDX18, DEFB104A, DEFB104B, DEFB114, DEFB118, DEFB124, DEFB131A, DENND4C, DGAT2, DGKQ, DHFR, DHFRP1, DHX36, DMTN, DNAI1, DNMT3A, DPEP1, DRD1, DRD2, DRD3, DRD4, DRD5, DTNBP1, DYNAP, DYNLL1,
E2F1, ECHDC3, ECT2, EDN1, EDNRA, EDNRB, EEF2K, EFNA5, EFNB2, EGFR, EGR1, EIF4A3, ELK1, ENDOG, ENPP1, ENSG00000274276, EP300, EPHA3, EPHA4, EPHA5, EPHB2, EPRS1, ERCC6L2, ERFE, ERN1,
ERRFI1, ESD, ESR1, ESR2, FABP1, FAT1, FBLN5, FBN1, FBP1, FBXW8, FCAR, FCGR2B, FECH, FER, FES, FFAR2, FFAR3, FGF23, FGFR2, FIS1, FLNA, FOLR1, FOLR2, FOLR3, FOS,
FOXA2, FOXC2, FOXE1, FOXO1, FOXO3, FOXO4, FOXP1, FPR2, FSHB, FSHR, FUT7, FXN, FYN, FZD10, FZD4, FZD7, G6PC1, GAB1, GAS6, GATA1, GATA4, GATD1, GBP2, GBP3, GBP5,
GCG, GCGR, GCH1, GCK, GCLC, GCLM, GDAP1, GDF15, GFI1, GH1, GH2, GHR, GHRHR, GHRL, GHSR, GIT1, GJA1, GKAP1, GLCCI1, GLP1R, GLP2R, GLRA1, GLRA2, GNA11, GNA14,
GNA15, GNAI1, GNAL, GNAO1, GNAQ, GNAS, GNB1, GNB5, GNG2, GNRHR, GNRHR2, GOLPH3, GOT1, GPBAR1, GPER1, GPLD1, GPR155, GPR173, GPR37, GPR37L1, GPRC6A, GPX1, GRB10, GRB14, GRB2,
GRIA1, GRIN2D, GRK2, GRM5, GSK3A, GSK3B, GSTP1, GUCY1B1, H2AZ1, HADHB, HAGH, HAND2, HAVCR2, HCK, HCN1, HCN2, HCN3, HCN4, HDAC5, HDAC6, HDAC9, HES1, HGF, HLA-DRB1, HMGB1,
HMGB2, HMGCS2, HNF1A, HNF4A, HNRNPD, HPCA, HRAS, HRH3, HRH4, HSP90AA1, HSP90B1, HTR1A, HTR2A, HTR2B, HTR2C, HTR3A, HTR3B, HTR3C, HTR3D, HTR3E, HTR4, HTR6, HTR7, HTRA2, ICAM1,
IDE, IGF1, IGF1R, IGF2, IGFBP1, IGFBP5, IGFBP7, IL10, IL18, IL18BP, IL18R1, IL18RAP, IL1A, IL1B, IL24, IL36A, IL36B, IL36G, IL36RN, IL37, IL38, IL6, INHBA, INHBB, INPP5K,
INS, INSIG1, INSIG2, INSR, INSRR, IP6K2, IRAK1, IRAK2, IRAK3, IRAK4, IRF5, IRGM, IRS1, IRS2, IRS4, ITGA2, ITGA4, ITGB3, ITPR1, ITPR2, JAGN1, JAK1, JAK2, JAK3, JUND,
JUP, KANK1, KANK2, KAT2B, KAT5, KBTBD2, KCNB1, KCNC2, KCNE1, KCNK10, KCNK16, KCNK2, KCNK4, KCNQ1, KIF18A, KLF1, KLF11, KLF15, KLF2, KLF3, KLF4, KLF5, KLF7, KLF9, KLHL22,
KMO, LACRT, LANCL2, LARP1, LARS1, LBP, LCN2, LCOR, LDLR, LDOC1, LEP, LEPROT, LGMN, LHCGR, LILRA2, LILRB1, LILRB2, LIN28A, LPAR1, LPIN1, LPIN2, LPIN3, LPL, LRP1, LRP6,
LRP8, LRRK2, LTF, LTK, LY6E, LY6G6D, LY6H, LY6S, LY86, LY96, LYN, LYNX1, LYPD1, MALT1, MAP1B, MAP1LC3A, MAP2K3, MAP2K4, MAP3K5, MAP3K7, MAP4K1, MAPK1, MAPK13, MAPK14, MAPK3,
MAPK7, MAPK8, MAPK9, MAPKAP1, MAPT, MAS1, MAT2A, MB, MBD2, MBD5, MDM2, MEF2C, MEIOSIN, MET, MGARP, MGST1, MIF, MIMS2, MIR103A1, MIR106B, MIR107, MIR125B1, MIR1271, MIR128-1, MIR133A1,
MIR140, MIR143, MIR145, MIR146A, MIR15A, MIR15B, MIR16-1, MIR17, MIR182, MIR185, MIR187, MIR195, MIR200A, MIR20A, MIR21, MIR223, MIR224, MIR320A, MIR320B1, MIR320B2, MIR320C1, MIR320C2, MIR320D1, MIR320D2, MIR320E,
MIR337, MIR342, MIR34A, MIR433, MIR766, MIR92A1, MIR96, MIR98, MIRLET7B, MIRLET7F1, MIRLET7G, MLC1, MLXIPL, MMP14, MMP2, MMP3, MMP8, MMP9, MN1, MRGPRE, MSTN, MT3, MTCL2, MTDH, MTOR,
MTR, MYB, MYD88, MYO5A, MYOD1, MYOG, MZB1, NADK, NCF1, NCK1, NCOA1, NCOA2, NCOA3, NCOA4, NDEL1, NDUFA13, NEDD8, NET1, NFE2L1, NFE2L2, NFKB1, NFKBIB, NFKBIL1, NFKBIZ, NGFR,
NKX6-1, NLRP3, NLRP7, NMU, NOD1, NOD2, NONO, NOS3, NPPA, NPPC, NPR2, NPTX1, NQO1, NR1D1, NR1H3, NR1H4, NR3C1, NR4A1, NR4A2, NR4A3, NRIP1, NUCKS1, NUGGC, OGG1, OGT,
OPRK1, OPRM1, OR51E2, OSBP, OSBPL7, OSBPL8, OSER1, OSR1, OTOP1, OXCT1, P2RX3, P2RX4, P2RX7, P2RY1, P2RY11, P2RY12, P2RY2, P2RY4, P2RY6, PABPN1, PAF1, PAK1, PALM, PARK7, PARP1,
PAWR, PAX2, PCK1, PCK2, PCNA, PCSK9, PDCD10, PDCD4, PDE2A, PDE3A, PDE3B, PDE4B, PDE4D, PDE8B, PDGFB, PDGFD, PDGFRA, PDK2, PDK3, PDK4, PDPK1, PDX1, PDXP, PENK, PEX10,
PEX12, PEX13, PEX14, PEX2, PEX5, PF4, PF4V1, PHEX, PHIP, PID1, PIH1D1, PIK3C2A, PIK3CA, PIK3R1, PIK3R2, PIK3R3, PIM1, PIM3, PINK1, PIP4K2A, PIP4K2B, PIP4K2C, PJVK, PKD2, PKLR,
PKM, PLA2G1B, PLA2G2A, PLA2G6, PLAA, PLCB1, PLCG2, PLEC, PLEKHA1, PLSCR3, PLSCR4, PNKD, PNOC, PNPLA3, POR, POSTN, POU4F1, POU4F2, PPARA, PPARD, PPARG, PPBP, PPEF2, PPIF, PPM1E,
PPP1R9B, PPP3CA, PPP3CB, PPP5C, PRDX1, PRDX2, PRDX3, PRDX5, PRKAA1, PRKAA2, PRKACA, PRKAR1A, PRKAR1B, PRKAR2A, PRKAR2B, PRKCA, PRKCB, PRKCD, PRKCE, PRKCI, PRKCQ, PRKCZ, PRKD1, PRKDC, PRKN,
PRMT1, PRMT5, PRNP, PRPF8, PSCA, PSEN1, PTAFR, PTCH1, PTGDR, PTGDR2, PTGER1, PTGER2, PTGER4, PTGFR, PTK2, PTK2B, PTK6, PTK7, PTPN1, PTPN11, PTPN2, PTPN22, PTPN6, PTPRE, PTPRK,
PTPRN, PTPRN2, PXN, PYCARD, RAB10, RAB11B, RAB11FIP2, RAB11FIP5, RAB13, RAB31, RAB8A, RAC1, RACK1, RAD51, RAF1, RAMP3, RAP1A, RAP1B, RAP1BL, RAPGEF1, RAPGEF2, RAPGEF3, RARA, RARRES2, RASD1,
RB1, RBX1, RDH11, RDH12, RELA, RET, RFX6, RGS10, RGS4, RGS8, RGS9, RHOA, RHOB, RHOQ, RIPK1, RIPK2, RIPK3, ROCK1, ROCK2, ROMO1, RORA, RORB, RORC, RPS3, RPS6KB1,
RPTOR, RRAGD, RUVBL2, RXRA, RXRB, RYR3, SAMTOR, SASH1, SBNO2, SCARB1, SCIMP, SCNN1A, SCNN1B, SCNN1D, SCNN1G, SCX, SELENOS, SELENOT, SERPINE1, SERPINF1, SESN1, SESN2, SESN3, SETX, SFRP1,
SH2B2, SHC1, SHMT1, SHOC2, SHPK, SIGIRR, SIK2, SIN3A, SIPA1, SIRPA, SIRT1, SIX1, SLC12A7, SLC1A1, SLC1A2, SLC1A3, SLC22A12, SLC23A2, SLC25A33, SLC26A3, SLC26A6, SLC27A1, SLC27A4, SLC29A1, SLC2A2,
SLC2A4, SLC2A5, SLC30A10, SLC38A2, SLC39A14, SLC39A9, SLC5A5, SLC6A4, SLC7A5, SLC8A1, SLC8A3, SLC9A1, SLC9B2, SLIT2, SLURP2, SMAD3, SMAD4, SMARCA4, SMARCB1, SMARCD1, SMO, SNAI2, SNRNP70, SNW1, SNX5,
SNX6, SOCS1, SOCS2, SOCS7, SOD1, SOD2, SOD3, SORBS1, SORL1, SOS1, SOS2, SOX10, SOX4, SOX9, SP1, SPHK2, SPI1, SPIDR, SPP1, SRC, SRD5A1, SREBF1, SRF, SRI, SRSF5,
SSH1, SSTR1, SSTR2, STAMBPL1, STAP1, STAT3, STAT5A, STAT5B, STAT6, STC1, STK25, STRA8, STX4, STXBP4, SULT1A3, SULT1A4, SYAP1, SYBU, SYK, TAF1, TAT, TBC1D4, TBX1, TBX2, TBXA2R,
TESC, TET1, TFAP4, TGFB1, TGM2, TICAM1, TICAM2, TIFAB, TIMELESS, TIMP1, TIRAP, TLR1, TLR2, TLR4, TLR6, TLR9, TNF, TNFAIP3, TNFRSF1A, TNFRSF1B, TNFSF4, TNIP1, TNIP2, TNIP3, TNS2,
TOP1, TOP2B, TP53, TPM1, TRA2B, TRAF6, TRAP1, TRARG1, TREM2, TRERF1, TRIB1, TRIB3, TRIM41, TRIM5, TRPA1, TRPM2, TRPM4, TRPM5, TRPV1, TSC2, TSHR, TSPO, TUNAR, TWF2, TXN,
TYK2, TYROBP, UBR1, UBR2, UCN2, UCP1, UCP2, UGT3A2, UNC13B, UPF1, USF1, USF2, USP8, VAMP2, VCAM1, VCP, VDR, VIM, VPS35, VPS54, VWA2, WNT10B, WNT11, WNT2, WNT3,
WNT3A, WNT5A, WNT5B, WNT6, WNT7B, WNT8B, WNT9A, WNT9B, WT1, XBP1, XPO1, XRN1, YWHAG, ZBED6, ZBTB20, ZBTB7B, ZC3H12A, ZDHHC7, ZFAND1, ZFP36, ZFP36L1, ZNF16, ZNF236, ZNF35, ZNF580,
ZNF683, ZNF703

Set: GOBP_CELLULAR_RESPONSE_TO_OXYGEN_CONTAINING_COMPOUND
cellular response to oxygen-containing compound
Exact source: GO:1901701
